Organism: Homo sapiens
Source: Enrichr library ARCHS4 TFs Coexp
Set type: genes whose expression correlates most with the named gene across public RNA-seq samples
Resource: http://amp.pharm.mssm.edu/archs4

Genes (299):
KGD4, DAD1, BOLA2, NDUFB10, RNF181, EXOSC4, SELENOH, NDUFA3, RPS15, LRRC37A5P, ATP5PO, SIRT4, COX6B1, RPUSD3, COX16, RPP21, MRPL28, XTBD1, ELP5, SNX8, RBX1, METTL2A, CHCHD1, XXBAC-BCX105D18.9, RNF126,
NUTF2, CSMD3, MRPL14, RP11-182J1.14, COX6A1, MRPL57, JAGN1, COX5B, ZNRD2, B3GAT3, CIAPIN1, MRPS26, SNRPD1, TRAPPC5, TSSC4, SURF2, CISD1, NDUFA11, ENPP7P11, TXN2, GADD45GIP1, UQCR10, AC027612.6, SCO2, RP11-228M15.1,
NUBP2, DUS2, RP11-345J4.5, SULT1A2, SF3B5, PHPT1, NBR2, STOML2, HAUS7, RPL17P22, ZNF771, RABAC1, SNRPF, MED19, TMEM9, STRA13, RP11-184J23.2, MRPL12, EXD3, ZNF713, RBFOX2, CCDC152, SERF2, SERF1A, POLE4,
COX5A, JOSD2, C1orf122, CD63, DAQB-143M3.10, CHLSN, CIMIP2A, WASH4P, TIMM13, TMA7, NDUFB6, NUDC, PSMD8, NDUFB7, MRPS24, PIN4, ARL3, TBCB, ECI1, ATP5F1D, LSM4, RP11-93M12.1, UQCR11, PAICSP4, SSNA1,
NSMCE3, ATP5IF1, RPS19, MRPS18C, NDUFAF4, POLR2F, TMEM223, SRD5A3, ADRM1, SMUG1, LYPLA2, FDX2, SNRPG, POLR2L, HSD17B10, SYNJ2BP-COX16, RNASEH2C, FOXH1, TXNDC17, NDUFC1, PSMB1, TSPO, VPS72, MRPL36, BRICD5,
ELOB, RPAIN, DOLK, CTD-2265D6.2, POP7, TECR, NME2, MRPL52, ATP5MC1, APRT, OTUB1, SNX18P8, DTYMK, NDUFC2, ETFB, MRPS6, PSMG4, THAP7, NAA38, METTL5, COA3, TMEM11, ITGAE, RAD9A, NDUFB11,
TMEM252, C19orf53, TIMM10, MRPL51, LSMEM2, PDZD11, SMIM26, BOLA3, TREH, TRPT1, PSMB6, NSUN5P2, NDUFS8, CFAP251, OAZ1, MRPS18A, PTCD1, MAP2K6, NDUFA8, MRPL11, SIVA1, RPL17-C18orf32, TRMT112, PTPMT1, LSM7,
NDUFS6, AP2S1, MRPL55, EMX1, SRP14, MALSU1, PPT2-EGFL8, UQCC2, WDR83OS, LRRC75B, SMG9, RPS28, PAM16, CNOT9, JSRP1, MIS18A, LAMTOR5, ATP6V1F, PUSL1, DNLZ, NACA4P, GOLGA2P2Y, NOX1, RNASEK-C17orf49, NDUFS5,
MMACHC, NDUFB2, NENF, C1orf167, NDUFB5, KIAA0408, TFPT, PFDN2, BLOC1S1, ITGA6, DDTL, NDUFAF3, RP11-468E2.2, POLR2G, SNRPD2, MSI1, GEMIN7, CTD-3105H18.14, FAM174C, AC025335.1, FIS1, FLYWCH2, UTP11, ACVR2B, ROMO1,
MIEN1, BOLA2B, SCAND1, PAFAH1B3, ZNF576, ARFRP1, NDUFB4, SNRPC, AIFM1, SNX29P2, RP11-791G16.2, MRPS12, LAMTOR2, TEN1, ATOX1, C19orf25, EDF1, TMEM258, GRIN3B, SOD1, P2RY11, UQCRQ, COX8A, NDUFA6, ALKBH7,
WDR18, NHP2, BPIFA2, ATP5MJ, CCDC124, EIF6, SMIM11B, CHMP4A, MRPS33, ANAPC11, POLR2J, NME1, NDUFA12, CAPN12, TMEM147, MED10, TPTE2P6, CPNE1, MRPL21, MIF, LPAR2, EXOSC3, TIMM8A, GPX4, EIF5AL1,
CSNK2B, CTD-2192J16.22, COG8, SLIRP, CISD3, IFI27L2, SNRPGP14, TRAPPC2L, RP11-599B13.6, FMC1, LSM3, AURKAIP1, MRTO4, SRA1, RPL36, UQCC5, SNU13, MTCO3P21, POT1, MRPS21, GRPEL1, PSMG3, COPS6, RP11-12A20.4

Gene set: THAP3 human tf ARCHS4 coexpression
